filtration diaphragm assembly
Rattus norvegicus, Gene Ontology annotations

The aggregation, arrangement and bonding together of a set of components to form a filtration diaphragm, a specialized cell-cell junction found between the cells of the excretory system, which provides a barrier for filtration of blood or hemolymph.

Identifier: GO:0036058
Parent terms: is a cell-cell junction assembly
Child terms with annotated genes: slit diaphragm assembly (2)
Aspect: biological process
Evidence codes: ISO sequence orthology

Genes annotated directly (1):
- Fkrp (fukutin related protein): acts upstream of or within, ISO

Further genes annotated to more specific terms (2):
- Nphs1 (NPHS1 adhesion molecule, nephrin)
- Ptpro (protein tyrosine phosphatase, receptor type, O)
